GO term: regulation of relaxation of muscle
Species: Rattus norvegicus
Database: Gene Ontology annotations
Description: Any process that modulates the frequency, rate or extent of relaxation of muscle.
Identifier: GO:1901077
Parent terms: is a regulation of muscle system process
Regulates: regulates relaxation of muscle
Child terms with annotated genes: negative regulation of relaxation of muscle (9); positive regulation of relaxation of muscle (5); regulation of relaxation of smooth muscle (5); regulation of relaxation of cardiac muscle (8)
Aspect: biological process
Evidence codes: IEA electronic annotation; ISO sequence orthology; ISS sequence or structural similarity

Genes annotated directly (3):
- Pln (phospholamban): acts upstream of or within, ISO
- Sln (sarcolipin): involved in, ISS; IEA; ISO
- Sri (sorcin): involved in, ISO

Further genes annotated to more specific terms (18):
Abcc8, Actn3, Akap6, Camk2d, Camk2g, Cartpt, Chga, Grk2, Hrc, LOC100360522, Neurog1, Npr3, Pawr, Pde4b, Pde4d, Rplp1, Tifab, Ttn
